# hsa-let-7c-5p

Organism: Homo sapiens
Source: ENCORI (starBase), predicted sites supported by Argonaute CLIP-seq

Targets (1720):
A1CF, AAGAB, AAK1, AASDHPPT, ABCA2, ABCC10, ABCC2, ABCC5, ABHD14B, ABHD17C, ABHD18, ABHD2, ABL2, ABRAXAS2, ABT1, AC004080.3, AC004687.2, AC004805.1, AC012184.2, AC012213.5, AC013489.1, AC018523.2, AC022400.5, AC048338.1, AC048338.2,
AC068547.1, AC068580.4, AC068946.2, AC069544.1, AC104581.2, AC113554.1, AC132217.2, AC244197.3, ACAD9, ACAP3, ACE, ACER2, ACER3, ACP1, ACP3, ACTA1, ACTB, ACVR1B, ACVR1C, ACVR2A, ACVR2B, ADA, ADAM11, ADAM15, ADAMTS1,
ADAMTS19, ADAMTS4, ADAMTS5, ADARB1, ADCY9, ADD2, ADGRG1, ADGRL4, ADIPOR2, ADM, ADM2, ADRB1, ADRB2, ADRB3, AEN, AFF4, AGL, AGO1, AGO3, AGO4, AHCTF1, AHCYL2, AIDA, AIFM1, AIMP1,
AKNA, AKT2, AL031708.1, AL121758.1, AL136295.4, AL160269.1, AL592490.1, ALDH1L2, ALDOC, ALG8, AMD1, AMMECR1L, AMOT, ANGPTL2, ANKFY1, ANKRA2, ANKRD13C, ANKRD46, ANKRD49, ANKRD52, ANKS1A, ANO6, ANO7, ANP32E, AP1S1,
AP3M1, AP3S2, APBB3, APC2, APH1A, API5, APPBP2, ARCN1, AREL1, ARFGEF2, ARHGAP12, ARHGAP18, ARHGAP19, ARHGAP20, ARHGAP28, ARHGAP8, ARHGEF12, ARHGEF39, ARHGEF7, ARID1A, ARID1B, ARID3A, ARID3B, ARIH1, ARK2C,
ARL4D, ARL5A, ARL5B, ARPIN-AP3S2, ARPP19, ARPP21, ARRDC4, ASAP1, ASAP2, ASCC3, ASH1L, ASIC1, ASPNAT, ATF3, ATF7IP, ATG10, ATG9A, ATL2, ATOSA, ATOSB, ATP13A3, ATP2A2, ATP2B1, ATP2B3, ATP2B4,
ATP5MC2, ATP5MJ, ATP6V1B2, ATP6V1C1, ATP6V1D, ATP6V1F, ATP6V1G1, ATP7B, ATP8A2, ATPAF1, ATXN1L, ATXN7L3, ATXN7L3B, AURKA, AURKB, AXIN2, B3GNT5, B4GAT1, BACE2, BACH1, BBX, BCAM, BCAP29, BCCIP, BCL2L2,
BCL9L, BEGAIN, BEND4, BIN3, BLOC1S1, BLOC1S4, BLOC1S6, BMPR1A, BPNT2, BRCA2, BRCC3, BRD3, BRD4, BRF2, BRMS1L, BRWD1, BRWD3, BSDC1, BTBD3, BTF3L4, BTG2, BTN2A1, BUD23, BZW1, BZW2,
C11orf86, C18orf21, C19orf12, C19orf47, C19orf53, C1orf159, C1orf21, C2orf68, C3orf38, C3orf52, C6orf120, C6orf141, C8orf58, CACFD1, CACUL1, CALCOCO2, CALD1, CALM1, CALU, CANT1, CAP2, CAPN15, CARM1, CARNMT1, CASP3,
CBARP, CBL, CBR4, CBX2, CBX5, CCDC25, CCDC71L, CCL22, CCL7, CCND1, CCND2, CCNF, CCNJ, CCNY, CCR7, CCSAP, CCSER1, CCT2, CD164, CD200R1, CD276, CD44, CD46, CD59, CD74,
CD80, CDC23, CDC25A, CDC25B, CDC34, CDC42EP3, CDC42SE1, CDC50A, CDC6, CDCA7L, CDCA8, CDH1, CDIN1, CDK16, CDK6, CDK8, CDKN1A, CDV3, CEBPD, CECR2, CELF1, CEMIP2, CENPK, CEP120, CEP290,
CEP55, CEP57, CEP85L, CERCAM, CERS2, CFL2, CGN, CHAC2, CHD3, CHD4, CHD7, CHD9, CHIC1, CHM, CHRAC1, CHST3, CHTOP, CHUK, CHURC1, CIAO1, CISH, CLASP1, CLCN5, CLCN6, CLCN7,
CLDN1, CLDN12, CLIC4, CLINT1, CLOCK, CLP1, CLPX, CLUH, CMAS, CMTM6, CNIH1, CNOT11, CNOT2, CNOT4, CNOT6, CNTNAP1, CNTRL, COG5, COIL, COL15A1, COL1A1, COL1A2, COL24A1, COL3A1, COL4A1,
COL4A2, COL4A5, COL4A6, COL5A2, COL6A3, COLGALT1, COPB1, COQ7, COX10, CPA4, CPEB2, CPEB3, CPEB4, CPOX, CPSF1, CRAMP1, CREB3L2, CREBRF, CREM, CRK, CRTAP, CRY2, CS, CSNK1E, CSNK1G1,
CSNK2A1, CSRNP3, CTDSPL2, CTNND2, CTNS, CTPS1, CTPS2, CTSA, CTSB, CTSL, CUX1, CXCL8, CYP2R1, CYP2U1, CYTH3, DAB1, DAPK1, DARS2, DAZAP2, DCAF15, DCBLD2, DCPH1, DCUN1D2, DDI2, DDN,
DDOST, DDX19A, DDX19B, DDX3X, DEF8, DENND11, DENND5B, DET1, DHTKD1, DIABLO, DIAPH2, DICER1, DIMT1, DIP2A, DKK3, DLC1, DLST, DMD, DMTF1, DNAAF9, DNAJA2, DNAJB1, DNAJB11, DNAJB14, DNAJB9,
DNAJC1, DNMBP, DNMT3A, DNTTIP2, DOCK1, DOCK10, DOCK5, DOK3, DORIP1, DOT1L, DPAGT1, DPH1, DPH3, DPY19L4, DRAM1, DST, DTX2, DUS4L-BCAP29, DUSP1, DUSP16, DUSP2, DUSP3, DUSP4, DUSP6, DUSP7,
DUSP9, DYRK1A, DYRK2, DZIP1, E2F2, E2F5, E2F6, E2F7, ECHDC1, EDA, EDEM3, EDN1, EEA1, EEF2K, EFCAB14, EFHD2, EFNB3, EGLN2, EGLN3, EHBP1, EHF, EIF1AD, EIF1AX, EIF2S3, EIF3J,
EIF4EBP1, EIF4EBP2, EIF4G2, EIF5B, ELAVL3, ELF4, ELK4, ELOVL4, EMB, ENDOD1, ENSA, ENTPD7, ENTREP3, EOGT, EPHA4, EPN2, ERC1, ERCC6, ERGIC1, ERGIC2, ERH, ERO1A, ERP29, ERRFI1, ESPL1,
ESRP2, ETNK1, ETV3, EXOC5, EYA3, FADS2, FADS3, FAM135A, FAM217B, FAM219A, FAM219B, FAM222B, FAM234B, FAM3C, FAM43A, FARP1, FAS, FASTK, FBXL12, FBXL16, FBXO22, FBXO32, FBXO45, FBXW2, FEN1,
FERRY3, FGD6, FGF5, FGFR1, FGR, FHIP2A, FIGN, FIGNL2, FKBP10, FKBP3, FKTN, FLNA, FLRT2, FNDC3A, FNDC3B, FNIP1, FNIP2, FNTB, FOS, FOXN3, FOXP1, FOXP2, FOXRED1, FRAT2, FRS2,
FUS, FUT8, FUT9, FXYD5, FZD3, FZD4, G3BP1, GALC, GALNT1, GALNT10, GALNT2, GALNT7, GAN, GANAB, GAS7, GATM, GBP1, GDA, GDAP1, GDAP2, GDF6, GEMIN7, GFOD1, GFPT1, GGA2,
GGA3, GHR, GIPC1, GIT2, GJC1, GLB1, GLO1, GLS, GLUL, GLYR1, GMNN, GMPPA, GNB4, GNG5, GNPTAB, GOLGA4, GOLGA5, GOLGA7, GOLGA8A, GOLT1B, GOPC, GPAT3, GPAT4, GPATCH8, GPN1,
GPR107, GPR137, GPR137B, GPR157, GPR63, GPX7, GPX8, GRAMD1B, GRB10, GREB1L, GRHL2, GRIN3A, GRK3, GRPEL2, GTPBP2, GXYLT1, GYG2, GYS1, H2AC15, H2AZ2, H6PD, HABP4, HAND1, HAND2, HAS2,
HCFC2, HDLBP, HECTD4, HEG1, HELLS, HELZ, HIC1, HIC2, HIF1AN, HIP1, HIPK2, HMGA1, HMGA2, HMGCS1, HMGXB4, HMMR, HNRNPC, HNRNPF, HOMER1, HOMER2, HOMEZ, HOOK1, HOXA1, HOXA10, HOXA9,
HOXB13, HOXB4, HOXB7, HOXC10, HOXC11, HOXD1, HS2ST1, HSPB7, HTD2, HYCC1, HYOU1, ICMT, IDH2, IDS, IFI44L, IFITM10, IFNLR1, IFT54, IFT80, IGDCC3, IGDCC4, IGF1R, IGF2, IGF2BP1, IGF2BP2,
IGF2BP3, IGSF3, IKZF2, IL6R, ILRUN, IMPACT, IMPDH1, INO80, INO80B-WBP1, INO80D, INPP5A, INPP5B, INSR, INTS2, INTS6L, IP6K2, IPO4, IPO9, IQCB1, IQCJ-SCHIP1, IQGAP3, IRAK2, IRF4, IRGQ, IRS2,
ISCA2, ISL1, ISLR, ITGA1, ITGA2, ITGAV, ITGB3, ITGB8, ITPRID2, JAM3, JCAD, JOSD1, JUNB, KAT6A, KATNAL1, KBTBD6, KCMF1, KCNC1, KCNC4, KCNJ11, KCNK6, KCTD10, KCTD15, KCTD2, KCTD21,
KDM3A, KDM5B, KGD4, KHNYN, KIAA0319L, KIAA0930, KIF21B, KIF2A, KIFC2, KLF9, KLHDC3, KLHL2, KLHL24, KLHL36, KLHL9, KLK6, KMT2D, KPNA1, KPNA4, KPNA5, KRAS, KREMEN1, L2HGDH, LAMA1, LAMC1,
LAMP2, LARP1, LARP4B, LASP1, LATS2, LBH, LBR, LCOR, LDB3, LDLR, LEPROT, LEPROTL1, LETM1, LGR4, LHFPL2, LIFR, LIMD1, LIMD2, LIMK2, LIN28B, LINGO1, LIPH, LIPT2, LMNB1, LNPK,
LNX1, LONRF2, LOXL3, LPGAT1, LRFN4, LRIG2, LRIG3, LRRC1, LRRC10, LRRC17, LRRC20, LRRC23, LRRC3, LRRC41, LRRC59, LRRC8B, LRRFIP1, LSM11, LSM6, LTAP1, LTBP2, LTN1, LY6K, LYN, LYPD3,
LYVE1, MACF1, MACIR, MAN2A1, MAN2A2, MANEAL, MAP1B, MAP3K1, MAP3K3, MAP3K4, MAP4K3, MAP4K4, MAPK1, MAPK11, MAPK6, MAPK8IP1, MAPKAP1, MAPRE1, MARCHF7, MARCKS, MARCKSL1, MARK3, MARS1, MARS2, MATCAP1,
MATR3, MBD2, MBD6, MBOAT2, MBTPS2, MCFD2, MDFI, MDM4, MEAK7, MED1, MED10, MED13L, MED24, MED28, MED6, MED8, MEF2D, MEIS2, MEST, METTL16, METTL9, MEX3A, MEX3D, MFAP3L, MFSD12,
MFSD8, MGA, MGAT4A, MGAT4C, MGLL, MGME1, MIB1, MIDEAS, MIDN, MIEF1, MIER1, MIER2, MIER3, MINK1, MIOS, MKLN1, MLLT10, MLLT11, MLXIP, MMACHC, MMD, MMGT1, MMP1, MMS22L, MNT,
MOAP1, MOB4, MOCS3, MOGS, MON2, MORC3, MOSMO, MPDZ, MPPED1, MPST, MRPS25, MRPS34, MRPS6, MRTFB, MSANTD4, MSH6, MSI2, MSN, MTCH1, MTDH, MTF2, MTFR1, MTFR1L, MTHFD2, MTMR14,
MTMR2, MTMR4, MTTP, MTUS1, MTX3, MXD1, MYCBP2, MYCL, MYCN, MYH10, MYO19, MYORG, MZT2B, NAA15, NAA20, NAA30, NAA40, NAB1, NAP1L1, NAPEPLD, NAT14, NCAM2, NCLN, NCOA3, NCOA4,
NCOR1, NCSTN, NDFIP2, NDST2, NECTIN2, NECTIN3, NEDD4, NEDD4L, NEK7, NEK9, NEMP1, NEO1, NFAT5, NHLRC2, NHLRC3, NID2, NIPA1, NKAPD1, NKIRAS2, NLK, NLN, NME4, NME6, NMNAT2, NOL4L,
NPEPL1, NPHP3, NPTX1, NQO1, NR1D2, NR4A1, NR6A1, NRARP, NRAS, NRCAM, NRP2, NRTN, NSD1, NSD3, NT5C3B, NT5DC3, NTN4, NUMBL, NUP155, NUP160, NUP58, NUP98, NXPH1, OCRL, OGG1,
OLR1, ONECUT2, ONECUT3, OPA3, OSBP2, OSBPL3, OSBPL9, OSMR, OTUD3, OTUD4, OTULIN, OVCA2, OXA1L, OXCT1, P4HA2, PABPC3, PACRGL, PAFAH2, PAG1, PAK6, PALD1, PALLD, PAPPA, PAPSS2, PAQR3,
PARD6B, PARD6G, PARM1, PARP14, PARP9, PARS2, PATL1, PBRM1, PBX1, PBX3, PCBP4, PCDH20, PCGF3, PCNA, PCNP, PCNX1, PCTP, PCYOX1, PCYOX1L, PDCD11, PDCD4, PDE12, PDE2A, PDE4B, PDE7A,
PDGFB, PDHB, PDIA3, PDLIM4, PDLIM5, PDLIM7, PDP2, PDPR, PDSS1, PDZD8, PEG10, PEX11B, PFKFB3, PFKFB4, PGAP2, PGAP3, PGAP6, PGM2L1, PGM3, PGR, PGRMC1, PGS1, PHACTR2, PHACTR4, PHC3,
PHF8, PHLDB2, PHLPP2, PHTF2, PHYHIP, PI4K2B, PIAS4, PIEZO2, PIGA, PIGN, PIGU, PIK3IP1, PITPNM3, PKD1, PKIA, PKN2, PKN3, PLA2G15, PLA2G3, PLAGL2, PLCB2, PLD3, PLEKHA3, PLEKHA8, PLEKHG4,
PLEKHG6, PLEKHH1, PLEKHM1, PLEKHO1, PLPP6, PLSCR3, PLXNA1, PLXNC1, PLXND1, PM20D2, PMAIP1, PMF1, PMP22, PNKD, PNN, PNP, PNPLA3, POFUT4, POGZ, POLD3, POLE, POLL, POLQ, POLR2D, POLR3A,
POLR3D, POM121, POM121C, PORCN, POU2AF1, POU2F1, PPARGC1B, PPAT, PPIL2, PPIL4, PPP1R15B, PPP1R16B, PPP1R2, PPP2R2A, PPP2R5C, PPP3CA, PPP3R1, PPP4C, PPTC7, PRDM1, PRDM2, PRKAA2, PRKAB2, PRKAR2A, PRKCE,
PRKD3, PRLR, PRMT2IP, PRNP, PRPF38B, PRPF39, PRR13, PRR14L, PRR22, PRR5-ARHGAP8, PRRC2C, PRRX1, PRSS22, PRTG, PSD3, PSENEN, PSKH1, PSMB2, PSME3, PTAR1, PTBP2, PTCH1, PTCHD1, PTCHD4, PTGS2,
PTPRD, PTPRU, PUDP, PURB, PURG, PUS7L, PVR, PXDN, PXMP4, PYGO2, QARS1, RAB11FIP4, RAB22A, RAB25, RAB39A, RAB3GAP2, RAB3IP, RAB40B, RAB40C, RAB8B, RABEP1, RAC1, RAD9A, RALB, RALGAPB,
RALY, RAMAC, RANBP17, RANBP2, RAP2C, RAPGEF5, RASGRP1, RASSF3, RASSF8, RB1, RBFOX2, RBM12B, RBM19, RBM38, RBMS1, RBMS2, RBPMS, RBSN, RDH10, RDX, REEP3, REEP4, REL, RELL1, REPIN1,
RETREG3, REV3L, RFC1, RFFL, RFWD3, RFX6, RGMA, RGS16, RHOBTB3, RHPN2, RICTOR, RIF1, RIMOC1, RIOK3, RIPK2, RMI2, RND3, RNF114, RNF122, RNF123, RNF13, RNF139, RNF170, RNF20, RNF213,
RNF217, RNF38, RNF44, RNF7, RNFT1, RNMT, ROCK1, RORC, RPH3A, RPIA, RPL22L1, RPL23A, RPP14, RPRD1A, RPS6KA2, RPS6KA3, RPS6KB1, RPS6KB2, RPUSD2, RPUSD3, RRM2, RRN3, RRP1B, RSKR, RTCA,
RTKN, RTL10, RTTN, RUFY2, RUFY3, RUNX1T1, S100PBP, SACK1G, SAE1, SALL1, SALL4, SAMD12, SAMTOR, SARAF, SARM1, SASS6, SBNO1, SCAMP5, SCD, SCHIP1, SCML1, SCML2, SCN3B, SCN8A, SCNN1A,
SCYL3, SDE2, SEC11A, SEC14L1, SEC14L5, SEC24C, SECISBP2L, SELENON, SELENOT, SEMA4C, SENP2, SENP5, SEPTIN8, SERINC1, SERPINB9, SESN2, SESN3, SESTD1, SETD7, SETDB1, SETX, SF3A3, SFMBT1, SFSWAP, SFT2D3,
SFXN2, SH3BGRL2, SH3TC1, SHISA5, SIK1, SIMC1, SIRAL2, SIX4, SKIL, SLAMF6, SLC10A7, SLC11A2, SLC12A5, SLC12A9, SLC16A14, SLC16A4, SLC16A9, SLC1A4, SLC20A1, SLC22A23, SLC25A12, SLC25A24, SLC25A32, SLC25A4, SLC25A40,
SLC27A3, SLC2A12, SLC2A3, SLC30A1, SLC30A4, SLC30A6, SLC30A7, SLC31A1, SLC31A2, SLC35A2, SLC35B4, SLC35D2, SLC35D4, SLC35F5, SLC35G1, SLC37A3, SLC37A4, SLC38A1, SLC38A9, SLC41A1, SLC41A2, SLC45A4, SLC48A1, SLC4A7, SLC52A3,
SLC5A6, SLC60A1, SLC60A2, SLC66A1, SLC6A1, SLC6A15, SLC7A11, SLC7A6, SLCO5A1, SLF2, SLK, SLMAP, SLX1A, SLX1B, SMAD6, SMAP1, SMAP2, SMARCA1, SMARCAD1, SMARCC1, SMARCD1, SMC1A, SMCR8, SMG1, SMIM12,
SMIM13, SMIM3, SMIM8, SMOC1, SMUG1, SMYD4, SNAP23, SNRNP200, SNX1, SNX10, SNX11, SNX16, SNX25, SNX27, SNX30, SNX5, SOAT1, SOCS1, SOCS3, SOCS4, SOCS7, SORBS1, SORT1, SOWAHA, SOWAHC,
SOX13, SP1, SPATA13, SPATA2, SPCS3, SPIN1, SPINDOC, SPON2, SPOPL, SPPL2B, SPRED2, SPRING1, SPRYD4, SPRYD7, SPTBN1, SPTSSB, SRD5A1, SRD5A3, SREBF2, SREK1, SREK1IP1, SRGN, SRL, SRP68, SRXN1,
SSH1, SSX2IP, ST13, ST3GAL1, ST3GAL4, ST7, STARD13, STARD3NL, STARD4, STARD7, STAT2, STAT3, STAU1, STEAP2, STEAP3, STIMATE, STING1, STK24, STK26, STK4, STK40, STOX2, STRBP, STX16-NPEPL1, STX17,
STX3, STX6, STYX, SUB1, SUCLG2, SUCO, SUDS3, SUGT1, SULF2, SUOX, SUPT4H1, SUPT5H, SURF4, SUSD6, SUV39H1, SUV39H2, SYNCRIP, SYNJ1, SYNJ2BP, SYNPO2L, SYT1, SYT7, SZRD1, TAB2, TADA1,
TADA2B, TAF5, TAF9B, TAOK1, TARBP2, TBC1D12, TBC1D13, TBC1D9B, TBKBP1, TBX5, TCEAL8, TCF4, TDP1, TECPR2, TENT2, TET2, TET3, TEX261, TFAP2A, TFRC, TGFBR1, TGFBR2, TGFBR3, TGM2, TGOLN2,
THBS1, THEM4, THEM6, THRA, TIA1, TIMM17B, TK1, TK2, TLCD3A, TLN1, TLNRD1, TLR4, TMA16, TMC7, TMCO6, TMED10, TMED4, TMED5, TMEM121B, TMEM135, TMEM138, TMEM143, TMEM161B, TMEM165, TMEM167A,
TMEM255A, TMEM256-PLSCR3, TMEM41A, TMEM41B, TMEM65, TMOD2, TMPO, TMPPE, TMPRSS2, TMTC3, TMX3, TNFAIP3, TNFRSF1B, TNFSF10, TNFSF9, TNKS, TNRC6A, TNRC6B, TOB2, TOLLIP, TOM1L2, TOMM20, TOPBP1, TOR1AIP2, TP53,
TP53I11, TP53INP1, TP53INP2, TPP1, TRABD, TRAF6, TRAM2, TRANK1, TRAPPC1, TRAPPC10, TRIB1, TRIB2, TRIM13, TRIM32, TRIM33, TRIM37, TRIM41, TRIM5, TRIM65, TRIM71, TRIM9, TRUB1, TSC1, TSC22D2, TSC22D3,
TSPAN18, TSPAN3, TST, TTC17, TTL, TTLL11, TTLL4, TTYH3, TUBB4A, TULP4, TUSC2, TWSG1, TXLNA, TXLNG, UBE2B, UBE2D3, UBE2G2, UBE2O, UBE2R2, UBE4B, UBFD1, UBTD2, UBXN2B, UBXN8, UFL1,
UFM1, UGCG, UGGT1, UHRF1, ULK2, UNC13C, UNC5A, UQCC2, USO1, USP12, USP21, USP24, USP38, USP44, USP47, USP9X, UST, UTP25, UTRN, UTY, VAMP3, VAPA, VASH2, VAV2, VAV3,
VCF1, VCL, VEZT, VGLL3, VOPP1, VPS13B, VPS25, VPS26A, VPS33A, VPS37B, VSIG10, WAPL, WASHC4, WASL, WBP1, WBP2, WDFY3, WDR37, WDR41, WDR47, WDR48, WDR6, WDR73, WIPF2, WIPI2,
WNT2B, WNT9A, XIAP, XK, XKR7, XKR8, XPNPEP1, XPOT, XRN1, XYLT2, YAF2, YAP1, YEATS2, YIPF3, YOD1, YTHDF3, YWHAE, YY1, ZBTB10, ZBTB16, ZBTB24, ZBTB26, ZBTB34, ZBTB37, ZBTB39,
ZBTB5, ZC3H6, ZC3HAV1, ZCCHC10, ZCCHC24, ZCCHC3, ZCCHC9, ZDHHC16, ZDHHC9, ZFHX2, ZFHX4, ZFP36, ZFP36L1, ZFP37, ZFYVE16, ZFYVE26, ZKSCAN8, ZMYM2, ZNF10, ZNF155, ZNF17, ZNF197, ZNF200, ZNF202, ZNF24,
ZNF254, ZNF257, ZNF264, ZNF275, ZNF276, ZNF28, ZNF280B, ZNF318, ZNF341, ZNF343, ZNF354B, ZNF451, ZNF462, ZNF473, ZNF507, ZNF512B, ZNF516, ZNF518A, ZNF526, ZNF543, ZNF566, ZNF585A, ZNF587, ZNF609, ZNF618,
ZNF620, ZNF623, ZNF641, ZNF644, ZNF652, ZNF655, ZNF689, ZNF697, ZNF70, ZNF710, ZNF740, ZNF792, ZNF823, ZNF862, ZNF91, ZNRF3, ZSCAN25, ZSCAN9, ZSWIM4, ZSWIM6
